Organism: Mus musculus
Source: miEAA, NPInter mature

microRNAs (6):
- mmu-miR-411-3p
- mmu-miR-290a-5p
- mmu-miR-292a-5p
- mmu-miR-293-5p
- mmu-miR-320-3p
- mmu-miR-7229-5p

microRNA set: Aox3
